Organism: Canis lupus familiaris
Source: Gene Ontology annotations
Aspect: biological process
Evidence codes: IBA biological aspect of ancestor; IEA electronic annotation

Genes annotated directly (1):
- BCDIN3D (BCDIN3 domain containing RNA methyltransferase): involved in, IBA; IEA

GO term: negative regulation of pre-miRNA processing
Any process that stops, prevents or reduces the frequency, rate or extent of pre-microRNA processing.
Identifier: GO:2000632
Synonyms: negative regulation of miRNA maturation; negative regulation of pre-microRNA processing
Parent terms: is a negative regulation of miRNA processing; is a regulation of pre-miRNA processing
Regulates: negatively regulates pre-miRNA processing
